# ZNF853 (zinc finger protein 853)

Organism: Homo sapiens
Source: ChEA3 tissue library, urinary
Content: genes co-expressed with the factor in samples of this tissue

Co-expressed genes (300):
PNMA1 FAM171A2 RTL6 B3GALT6 TMEM121 ZCCHC3 TMEFF1 USP11 CENPVL3 EFNB3 C1orf198 SAMD11 SCARF2 STRN4 GNL1 PATZ1 MARCKSL1 ZNF48 H1-10 CCDC8 RBM15B TRIM28 NGRN DBN1 TCF3
MEX3B MACROH2A2 HOXD11 IRF2BP1 TMEM98 LRFN4 SMO MCRIP1 MED16 SOX8 PNMA8B DVL2 FGD1 HOXA11 CCDC102A MLLT1 PIAS4 INTS15 HNRNPA0 USP22 NECTIN2 PPP2R1A POLDIP3 TUBB2B CCAR2
SPSB4 RAB34 NACAD SOX12 ZNF428 ZBTB12 LRRC4B CTXN1 RBM10 NDN KCNH2 LRRC47 CDC34 ZNF579 ZNF503 HES4 EMILIN3 PKDCC COL26A1 GSE1 HOXA10 MFHAS1 IP6K1 GPSM1 HSPBP1
KIF1A PRMT1 PNMA8A ID4 MAML1 ROR2 SHC2 CERS1 BTBD2 SMARCB1 CTU1 TGIF2 CBX2 PLD3 SOX4 ARHGAP39 TMEM59L FOXC2 EBF4 NAT14 ZNF362 PTK7 PIP4K2B RBM4 POMGNT2
ZNF358 BAHCC1 APBB1 PRRC2B LRP3 LLGL1 ATOH7 NR2F1 ZNF580 SAMD1 FAAP100 H2AX PELP1 ILF3 MFAP2 HOXB9 REPIN1 BRSK1 SSBP4 FIZ1 MED24 BRD3 CTB-50L17.10 PJA1 BRAT1
ADGRL1 SPINDOC PTOV1 KLHL22 MAGED2 PCIF1 PHF13 ITM2C MAZ ADGRA2 SHROOM3 RBM42 TEAD2 MDK TBKBP1 ZMYM3 MEGF8 CIB2 ALDH1A2 MAP2K2 HTR6 WDR6 GAS1 EVA1B FZD8
FXR2 NEO1 MEX3A FZD9 INPPL1 ZFTA PKN1 TMEM216 ISYNA1 GATA5 SKI FBRSL1 MBD3 GPRASP2 FOXD1 PBX2 OTUD5 NFATC4 EMID1 LMX1B UBE2J2 MEST INS-IGF2 FOXO3B KIF7
SH2D7 PPP1R26 PTBP1 UBTD2 BAP1 R3HCC1 TSPAN3 LYPD1 EHMT2 STMN1 MTA1 FOXC1 DNAAF5 RBM14 PRR36 PPP4C BAG6 H3-3B FZD2 GPC3 KHDRBS1 MEX3D PRKACA PANK4 WIZ
CRTC1 THAP11 ABHD17A CYTH3 MAGEL2 SSBP3 AGBL5 ZNF787 PEX10 CPXM1 APEX1 C2CD4C DACT1 ZNF768 REEP2 DHX30 ARHGEF40 AAR2 PYGO2 VSTM2B CASKIN1 ABL1 RTL5 GDI1 LSM14A
ODC1 FAM89B CDK5R1 ACTG1 NELFB CHST10 DUSP8 SCAF1 FAM171A1 TMEM132A PRRC2A PRAF2 NCAM1 RASL10B MAP1S ANKRD13B ABHD8 DNAAF2 SHISA2 CIC RTN4R CTBP2 CCDC97 GCK FOXP4
ZNF316 SF1 SIX5 CEP131 ZCCHC14 BTBD6 MEN1 DCAF7 CMTM3 TLE1 DUS3L WT1 MAGED4B FBXL19 KLHDC3 GP1BB SRRT KHSRP RFNG ZNF777 SGTA STMN3 TSSC4 WNK2 DYRK1B
ZNF865 LIMD2 KLF14 SMARCA4 FEV WDR18 TMEM240 NT5DC2 ZNF775 ZNF516 UTF1 NREP SMARCD1 ZNF74 EMILIN1 MTCH1 ERAL1 EIF3G ADAT3 UNK SOBP HNRNPM CD276 TRIL PDXP
